Organism: Mus musculus
Source: Enrichr library KOMP2 Mouse Phenotypes 2022
Set type: genes associated with a phenotype
Resource: https://www.mousephenotype.org/

Genes (1785):
Aamp, Aars2, Aasdhppt, Aatf, Abat, Abca1, Abca12, Abca3, Dcc, Abce1, Acan, Acbd3, Ace, Ackr3, Aco2, Actc1, Actl6a, Actr5, Actr6, Actr8, Acvr1, Acvr1b, Adamts3, Adamts6, Adar,
Adk, Adsl, Aebp1, Afdn, Aff4, Afg2a, Agxt2, Ahctf1, Ahcy, Alad, Alas1, Aldh1a3, Aldoa, Alg1, Alg10, Alg11, Alg14, Alg2, Alg3, Alg6, Alg8, Alg9, Alkbh1, Aloxe3, Ambra1,
Anapc1, Anapc10, Anapc13, Anapc15, Anapc4, Anapc5, Ankfy1, Ankmy2, Ankrd11, Ankrd52, Anks3, Anks6, Ap1g1, Ap1s1, Ap2b1, Hap1, Aph1a, Arf4, Arfgef1, Arglu1, Arhgap29, Arhgef18, Arhgef7, Arid1b, Arid2,
Arid3a, Arih1, Arih2, Arl15, Armc2, Armcx3, Arpc1a, Arpc2, Arpc3, Asb2, Ascc2, Asf1a, Ash1l, Ash2l, Atad3a, Atad5, Atcay, Atf4, Atg13, Atg14, Atg16l1, Atg3, Atl2, Atp11a, Atp13a1,
Atp1a1, Atp1a3, Atp1b1, Atp1b3, Atp2a1, Atp2a2, Atp5pb, Atp6v0a1, Atp6v0a4, Atp6v0d1, Atp6v1a, Atp6v1b2, Atp6v1c1, Atp6v1d, Atp6v1e1, Atp6v1f, Atp6v1h, Atpaf2, Atrip, Atrnl1, Atxn10, Atxn7l3, Aurka, Aurkaip1, Auts2,
Avp, Axin2, B3galnt2, B3galt6, B4galt5, B4gat1, B9d2, Bag3, Banp, Bbs1, Bbs10, Bbs12, Bccip, Bckdha, Bckdhb, Bcl11b, Bcl7a, Bcl9, Bclaf1, Bcs1l, Bdp1, Becn1, Bend3, Bicc1, Bicra,
Birc6, Bloc1s2, Bmp1, Bmp10, Bmp4, Bms1, Bnip1, Bod1, Borcs5, Borcs6, Bptf, Brap, Brd2, Brd4, Brd8, Brd9, Btf3, Bub1, Bud23, Bysl, C1galt1, C2cd3, Cabin1, Cacna1c, Cacna1s,
Cactin, Cad, Calu, Cand1, Carm1, Casq2, Casr, Casz1, Cbr4, Cbx1, Cbx2, Cbx4, Ccbe1, Ccdc137, Ccdc174, Ccdc186, Ccdc59, Ccdc6, Ccdc8, Ccnb1, Ccnq, Cct3, Cct5, Cct7, Cdc123,
Cdc16, Cdc20, Cdc23, Cdc26, Cdc37, Cdc40, Cdc42, Cdc45, Cdc50a, Cdc5l, Cdc7, Cdca5, Cdh1, Cdin1, Cdip1, Cdk12, Cdk13, Cdk20, Cdk5rap3, Cdk8, Cdk9, Cdkn1c, Cds2, Cdsn, Cecr2,
Celf1, Celf4, Cenpe, Cenph, Cenpl, Cenpo, Cenpt, Cep135, Cep164, Cep43, Cep55, Cep57l1, Cep83, Cep97, Cfap300, Cfdp1, Cflar, Cgn, Chaf1b, Champ1, Chchd1, Chd1, Chd4, Chd8, Cherp,
Chka, Chmp3, Chmp6, Chmp7, Chordc1, Chp1, Chrna1, Chrnd, Chst11, Chst14, Chtop, Chuk, Ciao2b, Cinp, Cirsr, Ckap5, Clasp1, Clcc1, Clcf1, Cldn1, Clec16a, Clps, Clptm1, Clpx, Clspn,
Cluh, Cmas, Cmip, Cmpk1, Cmtr1, Cmtr2, Cnbp, Cnep1r1, Cnnm2, Cnot10, Cnot4, Cntfr, Coa5, Coa6, Coa8, Cog1, Cog2, Cog3, Cog4, Cog5, Cog7, Cog8, Col11a1, Col27a1, Col4a2,
Commd10, Commd9, Copb2, Coq2, Coq3, Coq4, Coq6, Coq7, Coq8b, Cox15, Cox16, Cox18, Cox19, Cox20, Cox4i1, Cox5b, Cox6b1, Cox7c, Cpeb4, Cplane1, Cpox, Cps1, Cpsf1, Cpsf3, Cr1l,
Cramp1, Crb2, Crcp, Crim1, Cript, Cripto, Crispld2, Crls1, Crybg1, Cs, Csf2rb, Csk, Cst6, Cstf1, Cstf3, Ctbp1, Ctbp2, Ctc1, Ctdp1, Ctr9, Ctu2, Cubn, Cul2, Cul5, Cwc22,
Cxadr, Cxcl12, Cxcr4, Cyb5b, Cyb5r3, Cyfip2, Cyp11a1, Daam1, Dach1, Dapk3, Dars2, Daxx, Dbf4, Dbn1, Dbr1, Dcaf7, Dcp2, Dcps, Dctn1, Dctn2, Dctn4, Dctn5, Dctn6, Ddah2, Ddc,
Ddi2, Ddost, Ddrgk1, Ddx1, Ddx10, Ddx21, Ddx23, Ddx24, Ddx31, Ddx39a, Ddx41, Ddx42, Ddx46, Ddx47, Ddx51, Ddx54, Ddx55, Ddx59, Ddx6, Dennd1a, Dennd4c, Denr, Depdc5, Derl2, Dhcr7,
Dhdds, Dhfr, Dhodh, Dhps, Dhx15, Dhx16, Dhx29, Dhx30, Dhx33, Dhx35, Dhx37, Dhx38, Dhx8, Diaph3, Dicer1, Dis3, Dis3l2, Dlat, Dlg5, Dap3, Dlst, Dlx3, Dmap1, Dmxl2, Dnaaf2,
Dnajb14, Dnajc13, Dnajc17, Dnajc2, Dnajc8, Dnajc9, Dnal1, Dnm1, Dnm1l, Dnmt3b, Dnttip1, Dok7, Dolk, Dpf2, Dph2, Dpm1, Dpm2, Dpm3, Dpp9, Dpy30, Dsc3, Dse, Dsp, Dtx4, Dusp12,
Dync2h1, Dync2i1, Dynll1, Dynlrb1, Dyrk1b, Dzip1l, E2f3, Eaf1, Ebna1bp2, Ect2, Edc4, Edem3, Edn2, Ednra, Eef1d, Efl1, Eftud2, Ehbp1, Ehbp1l1, Ehmt1, Ehmt2, Eid2b, Eif1ad, Eif2b3, Eif2b4,
Eif2s1, Eif2s2, Eif3f, Eif3h, Eif3k, Eif4b, Eif4e, Eif4g1, Eif4g2, Eif4h, Eif5b, Eipr1, Elac2, Elavl1, Eloa, Elof1, Elp1, Elp6, Emc3, Emc4, Emc6, Emc8, Emg1, Eng, Eny2,
Eomes, Ep400, Epas1, Epc2, Eral1, Erbb2, Erc1, Ercc3, Ercc4, Ercc5, Erg, Ergic1, Esrp1, Erf, Etfdh, Etv6, Ewsr1, Exoc1, Exoc2, Exoc3l2, Exoc3l4, Exoc4, Exoc6b, Exoc8, Exosc1,
Exosc2, Exosc7, Exosc8, Extl3, Eya4, Ezr, F10, Fadd, Faf2, Fah, Fam32a, Fancd2, Fars2, Farsa, Fastkd5, Faxc, Fbxo11, Fbxo25, Fbxo5, Fbxw9, Fcho2, Fdft1, Fdx1, Fdxr, Fermt3,
Fgd1, Fgd5, Fgf10, Fgf3, Fgf4, Fgf8, Fgf9, Fgfr1, Fgfr1op2, Fhip1a, Fhod3, Fignl1, Fis1, Fitm2, Fkbpl, Flii, Flnb, Flnc, Flvcr2, Flywch1, Fndc3b, Fnta, Fntb, Folr1, Foxj3,
Foxn3, Foxo1, Foxp1, Foxred1, Frmd4a, Frs2, Fsd1l, Fth1, Fubp1, Furin, Fus, Fuz, Fxn, Rufy3, Fyn, Fzd2, Fzd5, Fzr1, G3bp2, Gabarapl2, Gabpa, Gabrg2, Gapdh, Gapvd1, Gart,
Gata2, Gatad2b, Gatb, Gbf1, Gch1, Gcn1, Gcsh, Gdf11, Gdi2, Gemin5, Gemin6, Get1, Get4, Gfi1b, Gfm2, Gfpt1, Ggps1, Gid8, Gigyf1, Gins2, Gins3, Gins4, Gjb3, Gjc1, Gldc,
Gle1, Glmn, Glrb, Glrx3, Gls, Gna13, Gnao1, Gnb1, Gne, Gnpda1, Golga7, Gosr2, Got1, Got2, Gpaa1, Gpatch1, Gpbp1, Gpcpd1, Gpr107, Gps1, Gpx3, Gpx4, Grb2, Greb1l, Grhl2,
Gria2, Gspt1, Gtf2a1, Gtf2b, Gtf2e2, Gtf2h2, Gtf2h3, Gtf3c1, Gtpbp4, Gxylt1, Gys1, H2az1, Hacd1, Hapln1, Hars2, Haus4, Ppox, Hdac1, Hdac3, Hdgfl1, Hdgfl2, Hells, Hesx1, Hgs, Hibch,
Hikeshi, Hlcs, Hmbs, Hmg20a, Hmgcs1, Hmox1, Hnrnpc, Hnrnph1, Hnrnpm, Cpd, Hoxa2, Hspa5, Hspd1, Hyls1, Iars2, Idh3a, Idi1, Ier3ip1, Ifng, Ift172, Ift43, Ift52, Ift54, Ift56, Ift81,
Ift88, Igf2bp1, Ighmbp2, Ik, Il6st, Ilk, Ino80, Ino80b, Ino80c, Inpp5a, Inpp5e, Inpp5k, Ints10, Ints11, Ints12, Ints2, Ints3, Ints7, Ints8, Ints9, Invs, Ipo11, Ipo4, Ipo7, Ipo9,
Ippk, Irf5, Irs1, Irx1, Isca1, Ist1, Isy1, Itgb1, Itgb8, Itpr1, Ivd, Iws1, Jag2, Jmjd6, Jtb, Jun, Junb, Jup, Kansl3, Kat5, Kat8, Katnal1, Katnb1, Kcna10, Kcnj10,
Kcnj13, Kctd15, Kctd3, Kctd5, Kdg4, Kdm1a, Kdm5a, Kdm5c, Kdm8, Kif18b, Kif1b, Kif20a, Kif21a, Kif26b, Kif2c, Kif3b, Kif3c, Kif5a, Kifap3, Kifbp, Kin, Klf7, Klhdc2, Kmt2a, Kmt2c,
Knl1, Kri1, Krit1, Krt14, Krt8, Kti12, L3mbtl2, L3mbtl3, Lama1, Lama5, Lamb1, Lamtor1, Lamtor3, Lamtor4, Lamtor5, Laptm4b, Larp1, Lcmt1, Lcp2, Ldb3, Lef1, Lefty1, Lemd2, Lemd3, Leo1,
Lgi4, Lgr5, Lhx5, Lifr, Lin52, Lipm, Lipt1, Tbx1, Llgl2, Lmbrd1, Lmna, Lonp1, Lox, Lpar1, Lrp1, Lrr1, Lrrc8a, Lsg1, Lsm2, Lsm8, Lss, Ltv1, Luc7l3, Lum, Ly6e,
Lztr1, Mab21l2, Maea, Maf, Bap1, Mak16, Map2k7, Map3k12, Map3k7, Map7d1, Mapk1, Mapkap1, Mars2, Mat2a, Mau2, Mbd5, Mbd6, Mbip, Mccc1, Mccc2, Mcl1, Mcm4, Mcmbp, Mcrs1, Mcu,
Mdh1, Mdh2, Mecom, Med1, Med10, Med11, Med16, Med17, Med19, Med20, Med22, Med23, Med25, Med27, Med28, Meis1, Memo1, Mepce, Mettl14, Mettl16, Mettl3, Mfn1, Mfn2, Midn, Mims1,
Mipep, Mllt10, Mllt3, Mmab, Atr, Mmachc, Mob2, Mocs2, Mgat1, Mogs, Mon2, Morc3, Mphosph10, Mphosph8, Mprip, Mrap, Mrgbp, Mrm2, Mrm3, Mrpl12, Mrpl18, Mrpl22, Mrpl23, Mrpl3, Mrpl33, Mrpl41,
Mrpl44, Mrpl47, Mrpl51, Mrpl58, Mrps12, Mrps18c, Mrps21, Mrps22, Mrps25, Mrps5, Msto1, Msx1, Mtap, Mtch2, Mtf1, Mtg1, Mtg2, Mthfd1, Mthfd2, Mtif3, Mtor, Mtpap, Mtrr, Mtx2, Mvd,
Mvk, Mybbp1a, Mybl2, Mycbp2, Myef2, Myh10, Myh8, Myl2, Myo18a, Myo18b, Myo1h, Myrf, Naa25, Naa35, Naa38, Naa50, Nabp2, Nadk, Nadk2, Nae1, Nalcn, Nampt, Nanp, Nans, Nars2,
Nbas, Nbea, Ncapd3, Ncbp1, Ncbp2, Ncoa5, Ncor2, Ndc80, Ndel1, Ndrg3, Ndufa10, Ndufa11, Ndufa6, Ndufa8, Ndufa9, Ndufaf8, Ndufb5, Ndufb8, Ndufb9, Ndufs1, Ndufs2, Ndufs5, Ndufs6, Ndufs7, Ndufs8,
Ndufv1, Ndufv2, Nedd1, Nedd4, Nek7, Nek9, Nelfa, Nelfe, Nemf, Nf1, Nfatc3, Ngdn, Ngrn, Nhlrc2, Nhp2, Nifk, Nkapd1, Nlk, Nme6, Nmnat2, Noc4l, Nodal, Nog, Nol10, Myc,
Nol8, Nol9, Nop10, Notch1, Npas3, Npat, Nploc4, Nr2f1, Nr6a1, Nras, Nrbp1, Nrde2, Nrp1, Nsa2, Nsf, Nsl1, Nsmce1, Nsmce2, Ntrk1, Nubp2, Nubpl, Nudcd2, Nudt21, Nufip1, Nup133,
Nup153, Nup155, Nup205, Nup35, Nup62, Nup85, Nup98, Nutf2, Nxn, Odc1, Ogdh, Ola1, Opa1, Orai1, Orc1, Orc2, Orc3, Orc6, Osbp, Osbpl11, Osgep, Otc, Otp, Otub1, Otud7b,
Otulin, Oxa1l, Oxsm, Pacs1, Paf1, Paics, Pak1ip1, Pak2, Palb2, Pam, Pam16, Papola, Papss1, Papss2, Pard3, Parg, Patl1, Patz1, Pax4, Pax5, Pax6, Pax7, Pbrm1, Pbx3, Pccb,
Pcgf1, Pcgf2, Pcgf3, Pcnp, Pcnt, Pcsk5, Pdcd2, Pdcd7, Pde12, Pde2a, Pde4dip, Pdgfrb, Pdhb, Pdhx, Pdia3, Pdia6, Pdss1, Pdss2, Pdx1, Pdxk, Pes1, Pex14, Pex19, Pex26, Pex6,
Pfas, Pfdn1, Pfdn2, Pfdn5, Pfn1, Pgap1, Pgap2, Pigf, Pgls, Pgm1, Pgm3, Pgs1, Phactr4, Phf10, Phf14, Phf6, Phgdh, Phip, Pi4ka, Pibf1, Piezo1, Piezo2, Pigc, Pigh, Pigk,
Pigl, Pigm, Pign, Pigo, Pigq, Pigu, Pigx, Pik3c2a, Pip5k1c, Pitrm1, Pitx1, Pitx2, Pkdcc, Pkm, Pkmyt1, Pkn2, Plec, Plekhf1, Plk1, Plod2, Plod3, Plpp3, Pmm2, Pmpca, Pmpcb,
Pnkp, Pnn, Podxl, Poglut1, Pola2, Polb, Pold2, Pold3, Pole2, Polg2, Polr1a, Polr1b, Polr1c, Polr1d, Polr2b, Polr2g, Polr2h, Polr2l, Polr3a, Polr3b, Polr3d, Polr3f, Polr3g, Pom121, Pop1,
Pop4, Pop5, Pop7, Pou1f1, Ppa2, Pparg, Ppat, Ppfia1, Ppie, Ppil1, Ppme1, Ppp1cb, Ppp1r21, Ppp1r35, Ppp2r2a, Ppp4r2, Ppp6c, Pqbp1, Prc1, Prdm1, Prdm10, Prdm12, Preb, Prep, Prim1,
Prkcsh, Pkd1, Prmt1, Prpf18, Prpf3, Prpf31, Prpf38b, Prpf39, Prpf40a, Prpf4b, Prpf6, Prpf8, Prps1, Prrc2b, Prrc2c, Prss21, Prss8, Prtg, Prune1, Psat1, Psen1, Psip1, Pskh1, Psmc2, Psmc6,
Psmd13, Psmd14, Psmd2, Psmd6, Psmf1, Psmg1, Psph, Ptbp2, Ptcd3, Pth1r, Pthlh, Ptk7, Ptma, Ptov1, Ptpmt1, Ptpn12, Ptpn23, Ptprs, Pts, Pus7, Pwp1, Pygo2, Pyroxd1, Qrsl1, Rab10,
Rab11a, Rab1a, Rab21, Rab23, Rab2a, Rab34, Rab35, Rab5c, Rac1, Rad1, Rad54l2, Rad9a, Raf1, Ralgapa1, Ralgapb, Ranbp1, Ranbp2, Rapgef1, Rapgef2, Rapsn, Rasa1, Rasa3, Rb1cc1, Rbbp4, Rbfox1,
Rbm22, Rbm25, Rbm33, Rbm45, Rbm48, Rbms1, Rbpj, Rbpms, Rbsn, Rcc1, Rcn3, Recql4, Rer1, Rest, Rev3l, Rexo1, Rexo2, Rfc2, Rfc5, Rfk, Rfx6, Rgl1, Rgp1, Rhbdl1, Rhot1,
Ric8a, Ric8b, Rint1, Riok1, Rmp64, Rnaseh2a, Rnaseh2c, Rnasek, Rnf19b, Rnf20, Rnf220, Rnf4, Rnf40, Rnmt, Rnpc3, Robo1, Robo2, Robo3, Romo1, Ror2, Ror1, Rpa1, Rpain, Rpap3, Rpe, Rpgrip1l,
Rpia, Rpl12, Rpl7l1, Rpn2, Rprd2, Rps12, Rps19bp1, Rps20, Rps27, Rptor, Rrm1, Rrm2, Rrp1, Rrs1, Rsbn1, Rsf1, Rsrc2, Rsu1, Rtf1, Rtn4ip1, Rtraf, Rttn, Rundc1, Runx1t1, Runx3,
Rwdd3, Rxylt1, Ryk, Ryr1, Ryr2, S100a14, Sacm1l, Sacs, Samm50, Sap18, Sar1b, Sarnp, Sart1, Sart3, Sash1, Satb1, Satb2, Sbno1, Scamp5, Scfd1, Scn4a, Scnn1b, Scoc, Scrib, Scx,
Sdha, Sdhaf2, Sdhb, Sdhc, Sec13, Sec22b, Sec24b, Sec24d, Sec62, Sec63, Seh1l, Sel1l, Sema3d, Sepsecs, Septin11, Serf2, Setd5, Setdb1, Sf3b3, Sfmbt2, Sfr1, Sfswap, Sgpl1, Sh3pxd2a, Shh,
Shmt2, Shox2, Shroom3, Sinhcaf, Six1, Ska2, Ski, Skor1, Slain2, Slbp, Slc12a5, Slc13a4, Slc17a6, Rfc1, Slc22a17, Slc22a5, Slc25a1, Slc25a12, Slc25a15, Slc25a20, Slc25a3, Slc26a2, Slc2a2, Slc30a2, Slc30a9,
Slc35b4, Slc35d1, Slc36a1, Slc38a3, Slc39a10, Slc39a4, Slc39a7, Slc39a8, Slc40a1, Rft1, Slc52a2, Slc5a7, Slc6a5, Slc7a6os, Slc7a7, Slit2, Slk, Slmap, Slu7, Smarcb1, Smarcc2, Smarcd3, Smc3, Smc5, Smc6, Smchd1,
Smdt1, Smg1, Smg5, Smg6, Smg9, Smo, Snap23, Snapc1, Snapc2, Snapin, Snrnp200, Snrnp27, Snrnp70, Snrpb2, Snx13, Snx14, Snx25, Snx3, Acat2, Socs1, Sox2, Sox4, Spc25, Spi1, Spin1,
Spink5, Spint1, Spop, Sppl3, Spta1, Sptan1, Sptb, Sptlc1, Sptlc2, Sptssa, Spty2d1, Sqle, Srbd1, Srd5a3, Srp72, Srp9, Srprb, Srrm2, Srsf11, Srsf7, Ss18, Ssbp1, Ssr1, Ssu72, St14,
Stag1, Stim1, Stk11ip, Strada, Strn3, Stt3b, Stx18, Stx3, Stxbp1, Stxbp5, Suclg1, Suco, Sufu, Sugt1, Supv3l1, Surf4, Svep1, Syk, Syncrip, Synj1, Synpo2, Synrg, Szt2, Tada1, Taf11,
Taf12, Taf13, Taf1a, Taf1c, Taf1d, Taf2, Taf5, Taf6, Taf8, Tango6, Tardbp, Tars2, Tasor, Tatdn2, Tax1bp3, Tbc1d32, Tbcb, Tbcd, Tbce, Tbx20, Tbx4, Tcerg1, Tcf21, Tcf7l2, Tctn1,
Tctn3, Tead1, Tecr, Tedc1, Tedc2, Tek, Telo2, Tent5c, Tfap2b, Tfeb, Tfrc, Tgds, Tgfb3, Tgfbr2, Tgfbr3, Tgif2, Th, Thap1, Thap12, Thbd, Thg1l, Thoc1, Thoc3, Thoc6, Thoc7,
Ticrr, Timeless, Timm13, Timm22, Timm50, Timmdc1, Tiprl, Tlk2, Tm2d1, Tm2d2, Tm2d3, Tm9sf2, Tm9sf3, Tmcc2, Tmed10, Tmem100, Tmem115, Tmem131, Tmem132a, Tmem132e, Tmem147, Tmem161b, Tmem237, Tmem41b, Tmem63b,
Tmem67, Tmem70, Tmem98, Tmx2, Tnnc1, Tnni1, Tnni2, Toe1, Togaram1, Tomm20, Tomm22, Tomm40, Tonsl, Top2a, Top2b, Top3a, Tor1a, Tor1aip1, Lcp1, Tox4, Tpk1, Tpr, Tprkb, Tpx2, Traf2, Traf6,
Traf7, Trappc1, Trappc11, Trappc4, Trim33, Trim45, Trim71, Trit1, Trmt5, Trpc3, Trpm7, Trps1, Trrap, Trub2, Tsen54, Tsfm, Tsg101, Tspan14, Tspyl1, Ttbk2, Ttk, Ttc1, Ttc7b, Tti2, Ttl, Tubgcp2,
Tubgcp4, Tulp3, Tulp4, Txnl4a, U2af1, U2af2, U2surp, Uap1, Uba2, Ubap1, Ubap2l, Ubc, Ube2c, Ube2f, Ube2i, Ube2m, Ube2n, Ube3b, Ubiad1, Ublcp1, Ubp1, Ubr4, Ubtf, Ubxn7, Uchl5,
Ufm1, Ufsp2, Uggt1, Ugp2, Unc45a, Unc45b, Unc5c, Unc80, Uqcc3, Uqcr10, Uqcrb, Uqcrc1, Uqcrq, Urb1, Urm1, Usb1, Uso1, Usp10, Usp14, Usp22, Usp32, Usp37, Usp5, Usp50, Utp20,
Utp4, Utp6, Vangl2, Vars2, Vcan, Vezt, Vgll4, Virma, Vkorc1, Vps11, Vps13d, Vps25, Vps26c, Vps29, Vps33a, Vps33b, Vps35, Vps36, Vps37a, Vps37d, Vps4a, Vps51, Vps53, Vps54, Vps72,
Vrk1, Wac, Wars2, Wasf2, Washc3, Washc4, Wdfy3, Wdhd1, Wdr1, Wdr12, Wdr18, Wdr24, Wdr25, Wdr33, Wdr36, Wdr59, Wdr74, Wdr81, Wdr91, Wee1, Wipi2, Wiz, Wnt3, Wnt6, Wrap53,
Xbp1, Xpo1, Xpo5, Xpot, Xrcc3, Xylt1, Yap1, Yeats2, Yipf5, Yju2, Ykt6, Ylpm1, Zbtb24, Zc3h11a, Zc3h13, Zc3h4, Zc3h8, Zfat, Zfc3h1, Zfhx4, Pex1, Zfp91, Zmat5, Zmiz2, Zmym2,
Zmynd8, Znhit1, Znhit6, Zwilch, Zwint

Set: Preweaning Lethality, Complete Penetrance (MP:0011100)
